Organism: Homo sapiens
Source: Human Reference Atlas ASCT+B tables
Organ: bone marrow

Gene markers (6):
- ITGA1 (integrin subunit alpha 1)
- CRIP1 (cysteine rich protein 1)
- CXCR6 (C-X-C motif chemokine receptor 6)
- PRF1 (perforin 1)
- GZMB (granzyme B)
- PDZD8 (PDZ domain containing 8)

Protein markers (5):
CD3+, CD8-, CD4-, CCR7-, CD45RA-

Cell type: CD8 T cell memory, bone marrow
Located in: Bone marrow
